# spondylocostal dysostosis 5

Organism: Mus musculus
Source: Rat Genome Database disease ontology annotations
Evidence codes: IAGP association of genotype and phenotype; ISO sequence orthology

A spondylocostal dysostosis that has material basis in heterozygous, homozygous, or compound heterozygous mutation in the TBX6 gene on chromosome 16p11.2.

Genes annotated directly (24):
- AI467606 (expressed sequence AI467606): ISO from ClinVar PMID:23335591
- Aldoa (aldolase A, fructose-bisphosphate): ISO from ClinVar PMID:25741868
- Asphd1 (aspartate beta-hydroxylase domain containing 1): ISO from ClinVar PMID:23335591
- Cdipt (CDP-diacylglycerol--inositol 3-phosphatidyltransferase): ISO from ClinVar PMID:23335591
- Cdiptos (CDIP transferase, opposite strand): ISO from ClinVar PMID:25741868
- Coro1a (coronin, actin binding protein 1A): ISO from ClinVar PMID:23335591
- Doc2a (double C2, alpha): ISO from ClinVar PMID:23335591
- Gdpd3 (glycerophosphodiester phosphodiesterase domain containing 3): ISO from ClinVar PMID:23335591
- Kctd13 (potassium channel tetramerisation domain containing 13): ISO from ClinVar PMID:23335591
- Mapk3 (mitogen-activated protein kinase 3): ISO from ClinVar PMID:23335591
- Maz (MYC-associated zinc finger protein (purine-binding transcription factor)): ISO from ClinVar PMID:23335591
- Mesp2 (mesoderm posterior 2): ISO from ClinVar PMID:25741868
- Mvp (major vault protein): ISO from ClinVar PMID:23335591
- Pagr1a (PAXIP1 associated glutamate rich protein 1A): ISO from ClinVar PMID:23335591
- Ppp4c (protein phosphatase 4, catalytic subunit): ISO from ClinVar PMID:23335591
- Prrt2 (proline-rich transmembrane protein 2): ISO from ClinVar PMID:23335591
- Qprt (quinolinate phosphoribosyltransferase): ISO from ClinVar PMID:23335591
- Sez6l2 (seizure related 6 homolog like 2): ISO from ClinVar PMID:23335591
- Spn (sialophorin): ISO from ClinVar PMID:23335591
- Tbx6 (T-box 6): IAGP from MouseDO; ISO from OMIM; ISO from ClinVar PMID:16199547
- Tlcd3b (TLC domain containing 3B): ISO from ClinVar PMID:23335591
- Tmem219 (transmembrane protein 219): ISO from ClinVar PMID:23335591
- Ypel3 (yippee like 3): ISO from ClinVar PMID:23335591
- Zg16 (zymogen granule protein 16): ISO from ClinVar PMID:23335591

Identifier: DOID:0112363
Synonyms: congenital scoliosis with or without rib anomalies; SCDO5; spondylothoracic dysostosis; TACS; TBX6-associated congenital scoliosis; TBX6-RELATED CONDITION
Parent terms: is a spondylocostal dysostosis; is a autosomal genetic disease
